# Severe Periodontitis

Organism: Homo sapiens
Source: Harmonizome dataset DisGeNET Gene-Disease Associations
Set type: disease
Association: gene-disease associations curated from genetic association studies
Measurement: genetic association by data aggregation from genome-wide association and other genetic association studies

A severe form of periodontitis. (Human Phenotype Ontology, HP_0000166)

Genes (51):
CALCR, AGBL2, LMNA, CTSC, MST1, TLR4, PTX3, DEFB4B, KLK3, LEPR, CXCR4, TNF, COX8A, IL1RN, TNFSF11, HFE, CAMP, UCN2, FBN1, TGFB1, IFNG, DEFB4A, MSMB, SERPINF2, IL6,
CRP, FCGR2B, IL1A, NPY, CD14, IL1B, PPP1R2C, MAEA, LEP, NTRK1, ADIPOQ, TPR, F3, LTA, TMPRSS13, LGALS9, MMP1, CALCA, CD27, PF4, IL17A, MT1A, LMLN, GNRH1, BPIFA1,
IBSP

Link: https://www.disgenet.org/browser/0/1/0/C4025886
